positive regulation of leukocyte adhesion to vascular endothelial cell (GO:1904996)
Homo sapiens, miEAA, GO Annotations indirect mature

microRNAs (419):
hsa-miR-548bb-3p, hsa-miR-5692b, hsa-miR-206, hsa-miR-6824-5p, hsa-miR-4731-5p, hsa-miR-3183, hsa-miR-7845-5p, hsa-miR-133b, hsa-miR-6512-3p, hsa-miR-1343-5p, hsa-miR-3192-5p, hsa-miR-190a-3p, hsa-let-7c-5p, hsa-miR-1249-5p, hsa-miR-1180-3p, hsa-miR-6731-5p, hsa-miR-3151-5p, hsa-miR-20b-5p, hsa-miR-149-5p, hsa-miR-377-3p, hsa-miR-106a-5p, hsa-miR-548an, hsa-miR-4516, hsa-miR-6825-5p, hsa-miR-5003-5p,
hsa-miR-6875-5p, hsa-miR-4739, hsa-miR-1324, hsa-miR-3919, hsa-miR-4536-5p, hsa-miR-541-3p, hsa-miR-423-3p, hsa-miR-363-5p, hsa-miR-490-3p, hsa-miR-218-5p, hsa-miR-6884-5p, hsa-miR-6881-5p, hsa-miR-208a-3p, hsa-miR-328-3p, hsa-miR-21-5p, hsa-miR-4796-3p, hsa-miR-5000-3p, hsa-miR-92b-3p, hsa-miR-6883-3p, hsa-miR-320d, hsa-miR-200b-3p, hsa-miR-128-2-5p, hsa-miR-4262, hsa-miR-4517, hsa-miR-4534,
hsa-miR-1261, hsa-miR-125b-5p, hsa-miR-652-3p, hsa-miR-6133, hsa-miR-6769b-5p, hsa-miR-133a-5p, hsa-miR-143-3p, hsa-miR-8082, hsa-miR-6770-5p, hsa-miR-491-5p, hsa-miR-507, hsa-miR-6766-5p, hsa-miR-124-3p, hsa-miR-3609, hsa-miR-181d-5p, hsa-miR-6748-5p, hsa-miR-6845-5p, hsa-miR-6849-3p, hsa-miR-6516-5p, hsa-miR-7852-3p, hsa-miR-4328, hsa-miR-608, hsa-miR-4722-5p, hsa-miR-125a-5p, hsa-miR-3134,
hsa-miR-506-3p, hsa-miR-654-3p, hsa-miR-4761-3p, hsa-miR-107, hsa-miR-6779-5p, hsa-miR-329-3p, hsa-miR-19a-5p, hsa-miR-6077, hsa-miR-146a-5p, hsa-miR-4434, hsa-miR-7851-3p, hsa-miR-633, hsa-miR-1207-5p, hsa-miR-3154, hsa-miR-6130, hsa-miR-3714, hsa-miR-4529-5p, hsa-miR-30b-3p, hsa-miR-4487, hsa-miR-6866-5p, hsa-miR-603, hsa-miR-320a-3p, hsa-miR-1468-3p, hsa-miR-650, hsa-miR-203a-3p,
hsa-miR-3678-3p, hsa-miR-6760-5p, hsa-miR-335-5p, hsa-miR-6878-5p, hsa-miR-1225-3p, hsa-miR-192-5p, hsa-miR-135b-5p, hsa-miR-6778-5p, hsa-miR-4797-3p, hsa-miR-6769b-3p, hsa-miR-5681a, hsa-miR-3613-3p, hsa-miR-221-3p, hsa-miR-6726-5p, hsa-miR-1827, hsa-miR-30a-5p, hsa-miR-1273h-5p, hsa-miR-3934-5p, hsa-miR-4651, hsa-miR-548ah-5p, hsa-miR-4519, hsa-miR-4443, hsa-miR-6876-5p, hsa-miR-4756-5p, hsa-miR-324-5p,
hsa-miR-4489, hsa-miR-6769a-5p, hsa-miR-155-5p, hsa-miR-4483, hsa-miR-31-3p, hsa-miR-500a-3p, hsa-miR-193b-3p, hsa-miR-6800-3p, hsa-miR-145-5p, hsa-miR-605-3p, hsa-miR-548p, hsa-miR-450b-5p, hsa-miR-4496, hsa-miR-3916, hsa-miR-2278, hsa-miR-6780a-5p, hsa-miR-20a-5p, hsa-miR-6731-3p, hsa-miR-185-3p, hsa-miR-1228-3p, hsa-miR-362-3p, hsa-miR-744-5p, hsa-let-7f-5p, hsa-miR-30d-5p, hsa-miR-4537,
hsa-miR-320b, hsa-miR-4763-3p, hsa-miR-3162-3p, hsa-miR-6883-5p, hsa-miR-519b-3p, hsa-miR-1303, hsa-miR-3180-5p, hsa-miR-6086, hsa-miR-187-3p, hsa-miR-4256, hsa-miR-142-3p, hsa-miR-6499-3p, hsa-miR-4300, hsa-miR-103a-2-5p, hsa-miR-101-3p, hsa-miR-1226-3p, hsa-miR-96-5p, hsa-miR-30e-5p, hsa-miR-149-3p, hsa-miR-30c-5p, hsa-miR-592, hsa-miR-483-3p, hsa-miR-146b-3p, hsa-miR-4749-5p, hsa-miR-130a-3p,
hsa-miR-6505-5p, hsa-miR-144-3p, hsa-miR-5692a, hsa-miR-6733-3p, hsa-miR-6862-5p, hsa-miR-591, hsa-miR-3125, hsa-miR-6763-5p, hsa-miR-4789-3p, hsa-miR-26b-5p, hsa-miR-4700-5p, hsa-miR-34a-5p, hsa-miR-6893-5p, hsa-miR-5692c, hsa-miR-3689a-3p, hsa-miR-6083, hsa-miR-6782-5p, hsa-miR-19b-1-5p, hsa-miR-4723-3p, hsa-miR-6768-3p, hsa-miR-3161, hsa-miR-331-5p, hsa-miR-223-3p, hsa-miR-6799-5p, hsa-miR-4690-5p,
hsa-miR-3126-5p, hsa-miR-1247-3p, hsa-miR-613, hsa-miR-1321, hsa-miR-4726-5p, hsa-miR-548h-3p, hsa-miR-6132, hsa-miR-4520-2-3p, hsa-miR-345-5p, hsa-miR-6836-5p, hsa-miR-7847-3p, hsa-miR-4446-3p, hsa-miR-4253, hsa-miR-8089, hsa-miR-920, hsa-miR-558, hsa-miR-181c-5p, hsa-miR-3179, hsa-miR-1202, hsa-miR-200c-3p, hsa-miR-4505, hsa-miR-543, hsa-miR-6512-5p, hsa-miR-2054, hsa-miR-5591-5p,
hsa-miR-6816-3p, hsa-miR-4429, hsa-miR-92a-3p, hsa-miR-6808-5p, hsa-miR-3160-3p, hsa-miR-548d-3p, hsa-miR-3163, hsa-miR-3689b-3p, hsa-miR-6873-5p, hsa-miR-4762-3p, hsa-miR-607, hsa-miR-346, hsa-miR-377-5p, hsa-miR-6797-5p, hsa-miR-6826-5p, hsa-miR-6124, hsa-miR-519d-3p, hsa-miR-4779, hsa-miR-7110-3p, hsa-miR-877-5p, hsa-miR-181a-5p, hsa-miR-374a-5p, hsa-miR-651-3p, hsa-miR-519c-3p, hsa-miR-3175,
hsa-miR-106b-5p, hsa-miR-6134, hsa-miR-30b-5p, hsa-miR-375-3p, hsa-miR-6877-5p, hsa-miR-3940-3p, hsa-miR-4288, hsa-miR-5583-3p, hsa-miR-4261, hsa-miR-483-5p, hsa-miR-4753-5p, hsa-miR-340-5p, hsa-miR-4706, hsa-miR-93-3p, hsa-miR-136-5p, hsa-miR-7515, hsa-miR-6756-5p, hsa-miR-6129, hsa-miR-526b-3p, hsa-miR-1233-3p, hsa-miR-410-3p, hsa-miR-4643, hsa-miR-632, hsa-miR-5787, hsa-miR-577,
hsa-miR-17-5p, hsa-miR-6847-5p, hsa-miR-548ac, hsa-miR-6844, hsa-miR-3972, hsa-miR-1253, hsa-miR-4283, hsa-miR-3612, hsa-miR-146b-5p, hsa-miR-3936, hsa-miR-128-1-5p, hsa-miR-584-3p, hsa-miR-181b-5p, hsa-miR-8064, hsa-miR-4666b, hsa-miR-132-3p, hsa-miR-3174, hsa-miR-6509-5p, hsa-miR-6789-5p, hsa-miR-10a-5p, hsa-miR-6127, hsa-miR-580-5p, hsa-miR-642b-5p, hsa-miR-200b-5p, hsa-miR-373-3p,
hsa-miR-519a-3p, hsa-miR-1233-5p, hsa-miR-4721, hsa-miR-4311, hsa-miR-921, hsa-miR-222-3p, hsa-miR-4797-5p, hsa-miR-4456, hsa-miR-9-5p, hsa-miR-6869-5p, hsa-miR-7106-5p, hsa-miR-6768-5p, hsa-miR-3187-3p, hsa-miR-6859-5p, hsa-miR-4772-3p, hsa-miR-3680-3p, hsa-miR-330-5p, hsa-miR-3202, hsa-miR-5011-3p, hsa-miR-17-3p, hsa-miR-654-5p, hsa-miR-4492, hsa-miR-940, hsa-miR-186-5p, hsa-miR-1252-5p,
hsa-miR-504-5p, hsa-miR-6765-5p, hsa-miR-31-5p, hsa-miR-92a-2-5p, hsa-miR-1227-5p, hsa-miR-6815-3p, hsa-miR-485-5p, hsa-miR-1252-3p, hsa-miR-7111-5p, hsa-miR-1825, hsa-miR-125a-3p, hsa-miR-766-5p, hsa-miR-1293, hsa-miR-939-5p, hsa-miR-764, hsa-miR-26a-5p, hsa-miR-5001-5p, hsa-miR-4436a, hsa-miR-6851-5p, hsa-miR-6762-5p, hsa-miR-3166, hsa-let-7a-5p, hsa-miR-4498, hsa-miR-8485, hsa-miR-4520-3p,
hsa-miR-6720-5p, hsa-miR-6508-3p, hsa-miR-552-3p, hsa-miR-98-5p, hsa-miR-4640-5p, hsa-miR-6507-3p, hsa-miR-599, hsa-miR-2467-3p, hsa-miR-570-3p, hsa-miR-4278, hsa-miR-4476, hsa-miR-4468, hsa-miR-215-5p, hsa-miR-205-5p, hsa-miR-7-5p, hsa-miR-3910, hsa-miR-365a-3p, hsa-miR-455-3p, hsa-miR-3689d, hsa-miR-4725-5p, hsa-miR-2276-3p, hsa-miR-93-5p, hsa-miR-4687-3p, hsa-miR-4741, hsa-miR-762,
hsa-miR-3689c, hsa-miR-525-5p, hsa-miR-4675, hsa-miR-4667-5p, hsa-miR-6073, hsa-miR-1304-5p, hsa-miR-6880-5p, hsa-miR-9-3p, hsa-miR-1229-3p, hsa-miR-185-5p, hsa-miR-135a-5p, hsa-miR-1304-3p, hsa-miR-889-3p, hsa-miR-4510, hsa-miR-23b-3p, hsa-miR-5006-5p, hsa-miR-122-5p, hsa-miR-520a-5p, hsa-miR-19a-3p, hsa-miR-1236-3p, hsa-miR-320c, hsa-miR-452-5p, hsa-miR-5703, hsa-miR-6785-5p, hsa-miR-8085,
hsa-miR-5197-3p, hsa-miR-597-5p, hsa-miR-211-5p, hsa-miR-557, hsa-miR-548z, hsa-miR-504-3p, hsa-miR-4728-5p, hsa-miR-3150a-3p, hsa-miR-19b-2-5p, hsa-miR-6807-5p, hsa-miR-4776-3p, hsa-miR-6745, hsa-miR-3646, hsa-miR-199a-5p, hsa-miR-3941, hsa-miR-499a-5p, hsa-miR-24-3p, hsa-miR-451a, hsa-miR-1-3p
